Organism: Homo sapiens
Source: DGIdb

Targets (4):
- ADRB2 (adrenoceptor beta 2): agonist; ChEMBL, DTC
- EHMT2 (euchromatic histone lysine methyltransferase 2): DTC
- HIF1A (hypoxia inducible factor 1 subunit alpha): DTC
- KDM4E (lysine demethylase 4E): DTC

Compound: ISOETHARINE MESYLATE
